# SOX15 (SRY-box transcription factor 15)

Organism: Homo sapiens
Source: DoRothEA, low-confidence levels D and E
Confidence scale: A (highest, curated) to E (lowest, predicted from motifs or co-expression)

Confidence E, positive mode of regulation (782):
ELMO2, ARSH, ATXN2, RBM39, PLK5, SLC34A3, CBR3, BRD10, TEX56P, FYB2, CDCA4, PLEKHG5, BMP7, ASB6, PTGFRN, ZNF141, CFAP96, VAMP2, TIPIN, PRRT2, IGSF3, MOSPD3, SNX10, ATP1B2, DSG3,
RGL1, PHYHIP, PPP3CC, DTX3, ELOVL4, GRIK5, TOM1L2, PRAG1, KIAA1614, CLN5, PPP1R13L, CRIP1, GSE1, PPM1F, PRB2, USP42, COL4A1, DALRD3, DUSP10, NME3, MXRA8, KCNN2, FIP1L1, TSC2, CRABP2,
SMG1, ETV6, PPP1R14B, TRIM29, TM6SF1, FRYL, MED16, OTOA, PKD1, SUCLA2, CLDN4, F8, SCARB1, LMBRD1, TCEA2, UNK, NDUFAF3, CDK14, C1S, SLC16A8, CCDC62, MXRA7, PCNX3, CAPN12, GSTM2,
N4BP2L2, PALM2AKAP2, FGFR2, PCDHGA4, ROBO2, DHRS1, LGALS7B, ADGRL1, H4C16, L1CAM, SEPTIN5, PDLIM2, EPN2, ART3, CTSF, LPAR1, ZNF181, TMEM268, PHF21B, GNS, SULT1C3, JMJD1C, PPP2R2B, OR6N2, NFIX,
LLGL1, TCF4, BAIAP2, ESRRG, CPB2, MAPKBP1, CSMD2, APBB1, THAP7, GFRA1, LYPD6B, PRAMEF18, SPATA13, MLKL, ZBTB20, FAM181B, MPEG1, ANKRD23, SNRPN, SEMA4D, DENND2B, NSD3, PSTK, INSM1, DNAJB1,
SCN9A, OR51B5, PPP1R16B, GGT6, SH3GLB2, CPXM2, DDX42, VPS37D, ZNF853, LMTK3, SLC6A4, CAB39L, TACC1, TNFRSF25, ANKFN1, APPL2, ZNF837, CYP2S1, FBXO2, ZMYND8, TGIF2LY, MCOLN3, TENM3, WDR90, SMARCAL1,
PHYHIPL, CDS1, TMEM9, RGS12, MST1R, KDM2A, PRAMEF8, KIAA0753, C10orf90, CEP126, CREB3L1, RCCD1, NKAIN2, TMEM52, ZSCAN2, ZNF280D, SSBP3, PIK3C2A, OIT3, PER2, S100A2, CLCNKB, NXPH3, KRT34, PPP1R3F,
LTBP3, DST, LRRCC1, MPP2, BEND5, ALLC, SMIM10L2B, OC90, KMT2B, PMPCB, PAQR6, PRKAR1B, RAET1G, NEO1, GFM1, RUNDC3B, HSF2, ZMYM6, ZNF385A, CNTN5, LYPD6, MECOM, PHYKPL, NECTIN1, LTBP4,
PHF3, KCNK7, RASSF7, NGEF, MISP3, SEMA6A, TRIT1, TAF13, ITGB4, POU2AF3, PNLIPRP1, LGR6, DRC3, ABCC11, TANC1, MMP20, CA11, SLITRK2, TWF1, CLCN3, TINCR, RNF208, HSD17B8, SPCS3, TPPP3,
PCDHB13, KLC3, PTCH2, MRGPRD, CCDC178, PSD, TBX6, RGS11, OVOL1, DTX1, PLXNB3, KIAA0586, EPB41L1, DOK4, NHLH2, ZFYVE1, PTPRG, COL4A5, BBS4, KIF22, TXLNB, TUT7, HMGA1, KRTAP6-1, SYNGR1,
LGALS7, LYPD3, HTR3D, WNT9A, SMIM5, WTAP, FRMD3, CEACAM16, ADAMTSL5, DEPDC1, HOXB3, GON4L, DIPK1B, ESR2, AMT, PLXNC1, FSBP, CLPB, SERF1B, ARG1, PIP5KL1, PCSK1N, CASKIN1, LDB1, SRP14,
SALL2, HRAS, ANKRD35, SHF, DARS2, COL9A1, PLD1, RBMXL2, PRB1, CNBD1, SH3BP1, PAGR1, CYSRT1, RAB34, BEX2, SYNE2, RARRES2, EYS, PLD2, HMHB1, YJU2B, RIBC1, ZBED3, TAS2R16, CDIPT,
MTMR3, NAALADL2, ZNF124, PRSS35, TSPAN31, AGXT2, GGT1, CEP120, DMRTA1, ADORA2B, SLFN12L, ZNF532, PKD1L3, SPTBN4, ATP2B4, LARGE2, FGFR3, PACSIN3, KCNK17, GPR19, ANKRD18B, PLEK2, GOLGB1, GTF2H2, PCGF2,
FZR1, MBP, PLEKHA6, HPS1, XAB2, FBXO44, CCN2, MYOZ1, RAB26, LIMCH1, P3H3, NEIL2, PRAMEF7, SPACA9, PRAME, RAD50, RND2, EVI5L, P4HTM, TMEM40, C1QTNF2, PRRT3, GASK1B, PHC1, MZT2A,
C1orf87, SETD5, FKBP15, STX6, PHLDB3, AHDC1, WWC2, F12, REEP4, NLGN3, INSYN2A, ATXN7L1, TCF7L1, ARHGAP23, CCDC106, TUBB, PAPOLG, DSCAML1, NOXA1, TMEM185A, CYP4B1, FAAH, PARD6G, EPHA2, ADAM11,
SF3A2, TNK2, DVL2, CMPK2, TP53AIP1, SCX, CD36, TDRD3, MAML1, AKR1C3, FAM120B, SLC14A2, COL7A1, STAB1, FAM153B, EFS, KIR2DL1, SLC39A14, ENTPD2, NPHP3, ALDH3A1, NME4, FGD1, FMO1, NUP160,
OR2C1, ADAM17, SPACA3, C18orf54, ZDHHC1, FAM120A, ITFG2, HBE1, DEF6, SGSM1, TRAIP, DOCK9, COL9A2, TSLIG3C, CRYL1, KCNT2, CDHR1, DEGS2, NEUROD4, MAP7, ACOT8, ENKD1, PPM1M, SLX9, EPS8L2,
ODAD2, ADGRA1, CYS1, TRMT44, PEMT, ACSL1, FAM131C, AP4B1, COL21A1, SORBS1, TMEM8B, ZKSCAN7, GJC2, BCOR, TMEM100, HDAC9, GALNT8, TGIF2LX, RAB6C, LOX, PRLR, CLASP1, DNAJC27, CERS4, NADK,
PGAP3, ENO2, COBLL1, LRRC32, R3HDM1, HMBOX1, NEB, UQCC6, NPSR1, HDAC5, ZNF462, SMARCAD1, MFAP4, SMIM10L2A, GSN, ASPG, HCFC1R1, PHF1, ELP3, SOX7, SLC22A17, SETDB2, TGM1, CHADL, CD247,
DENND1A, LIN28B, CNNM4, TCEA3, MCTS1, PELI3, ZNF385C, FNDC5, CDKL4, MACROD1, INSL5, IL34, PPP1R42, HS3ST6, NAA11, TP63, STK38, MB, TRIB3, DTNA, RNF43, ERCC6, MBOAT2, FUNDC2, ACBD4,
PIGA, SLC26A8, DMKN, FAHD2B, NOL11, KLF2, CDH3, PRP4K, HLA-DQB2, FEN1, NOP53, SERPINB5, AZI2, FBXO17, ISYNA1, SEC13, STMN3, SPPL3, ZFYVE21, REM2, TECR, EFNB1, INKA1, MPIG6B, RPL35A,
PSMD1, REEP2, MET, PAFAH1B3, RNASEH2C, RCN2, PRRT1, ZDHHC11B, PAXBP1, ZNF296, HSPB1, DUSP26, GLI1, KCTD1, EHD3, OTOGL, SERPINA7, SH3GL3, EFEMP2, VN1R4, IBSP, CHRNA1, GRIP1, NCOR1, IL11RA,
KIAA1755, KIR2DS5, ZMYM5, ADAM28, IFI6, PTP4A1, COL12A1, H1-5, CELSR2, TMEM25, ZNF501, CCDC7, CR2, FOXO6, PIGT, FDXR, B3GNT8, LACTB, TFAP2A, FEZ2, DKK3, HEATR5B, PRB4, MON2, KIR2DS4,
MATN3, NDP, INTU, ARL4D, CCDC120, PAK4, LPA, SSH3, RHBDL1, PTPRK, RARG, OLFML3, SORBS3, IL2RA, ESPN, TSTD1, CASKIN2, IL18R1, DBP, CFAP91, JCAD, RUSC1, ZFYVE16, SKIC3, EIF4G3,
RTN1, PRR4, TGFBR3L, SLC2A12, MINK1, LAG3, PLS3, PCDHB14, PRAMEF12, BRSK1, CBY1, BEX4, NF1, ABHD14A, LYNX1, SEPHS1, KRIT1, CLK3, ARHGEF4, MARVELD1, KCNJ6, LSR, SERPINA1, TTLL4, TBX15,
SLX1B, DENND2C, HYAL1, TRIM7, TRIP6, CITED4, VANGL2, MIMS1, DHX33, RNF187, S100A8, ZNF800, CLEC7A, GCSAML, RIC3, ZNF503, MEGF6, GPER1, DLG3, MDS2, MAL, CAPN1, HMCES, C1QTNF4, MID1,
IL17D, NTPCR, MSANTD2, SMIM1, CBX2, DUSP7, GSTM5, YAP1, TCEAL2, SCML4, PPM1J, RGS14, CIP2A, MON1A, FKBP8, PCDHB8, EEIG1, AMPD1, SMO, TLE5, CACNA2D2, ARHGEF25, AXIN1, MAP4K4, NELFA,
CREB3L4, KLHDC9, SMIM10, BLCAP, ARL9, DENND5A, KCNH3, EPHB3, C1orf35, KCNA10, CLSTN1, NFASC, COQ2, ZDBF2, HSPA8, OXER1, INPP5D, ACKR3, SFXN1, MIEF2, NKPD1, GCOM1, EML6, TCF12, EPC1,
LRATD1, PRSS33, DCTN1, SOX5, SLC6A11, H2AC25, ARHGEF5, VAV3, TSPOAP1, SPOCK2, MIB2, PDYN, B3GAT3, PCDH12, IRF2BP1, CDC5L, ZNF727, SOX6, HIPK3, VMA22, PLPPR1, PTPRD, PDE4C, PLP2, GNB3,
SLBP, PROKR2, IFI44, THSD7A, TLCD3A, GSTM3, PRSS27, C11orf68, B4GALNT3, GATM, CCDC102A, TMEM240, PALLD, ADGRL4, PPP1R3G, EVPL, WRN, DBNDD1, ZCCHC9, HIKESHI, MAGEB4, TJP1, USP11, ESYT3, ANKRD36B,
F10, KLHL9, LMF1, CROCC, LRRC75B, DDAH2, KAT8, SEPTIN1, AAMDC, TM4SF18, SLC25A43, GOLGA7B, AP2B1, RSF1, SLC2A1, GPRASP1, TMEM221, PTPRS, CYB5R1, CLEC5A, FAHD2A, INSYN1, C12orf57, NID1, DEDD2,
SPON1, GFOD1, SPINT2, ARL8A, ZNF496, OR10G7, KCNE1
